Cell type: Type II pneumocyte, Lung
Species: Homo sapiens
Database: CellMarker 2.0
Cell Ontology: CL:0002063
Papers: Pepsinogen C: a type 2 cell-specific protease. American journal of physiology. Lung cellular and molecular physiology 2003 (PMID 14578117) | Expression patterns of markers for type II pneumocytes in pulmonary sclerosing hemangiomas and fetal lung tissues. Archives of pathology & laboratory medicine 2005 (PMID 15974816) | Single-cell RNA sequencing identifies diverse roles of epithelial cells in idiopathic pulmonary fibrosis. JCI insight 2016 (PMID 27942595)
Tissue: Lung
Condition: normal

Marker genes (4):
- ABCA3 (ATP binding cassette subfamily A member 3): single-cell sequencing (PMID 27942595)
- CD44v6: experiment (PMID 15974816)
- Pepsinogen C: experiment (PMID 14578117)
- SLC34A2 (solute carrier family 34 member 2): single-cell sequencing (PMID 27942595)
